Transcription factor: NDT80 (transcription factor NDT80)
Species: Saccharomyces cerevisiae
Database: TFLink, small-scale evidence

Targets (23):
- CLB5 (B-type cyclin CLB5): chromatin immunoprecipitation assay,northern blot [GTRD,Yeastract]; PMID 28327289, 9660952, 15654101, 18327887, 27924024, 24170807
- RED1 (Red1p): western blot [Yeastract]; PMID 24170807, 28249986
- CDC5 (polo kinase CDC5): chromatin immunoprecipitation assay,western blot [GTRD,Yeastract]; PMID 24170807, 28327289, 27924024, 28249986
- CLB6 (B-type cyclin CLB6): chromatin immunoprecipitation assay,northern blot [GTRD,Yeastract]; PMID 9660952, 28327289, 27924024, 24170807
- HED1 (Hed1p): western blot [Yeastract]; PMID 24170807, 28249986
- YFL040W (uncharacterized protein): chromatin immunoprecipitation assay,tag visualisation by enzyme assay [Yeastract]; PMID 15837806, 28327289, 24170807
- CLB1 (B-type cyclin CLB1): chromatin immunoprecipitation assay,northern blot [GTRD,Yeastract]; PMID 9660952, 28327289, 27924024, 24170807
- CLB4 (B-type cyclin CLB4): chromatin immunoprecipitation assay,northern blot [GTRD,Yeastract]; PMID 9660952, 28327289, 27924024, 24170807
- HOP1 (Hop1p): northern blot,western blot [Yeastract]; PMID 24170807, 9742092, 28249986
- REC114 (Rec114p): western blot [Yeastract]; PMID 23825959, 24170807
- SPS4 (Sps4p): chromatin immunoprecipitation assay,northern blot [Yeastract]; PMID 28327289, 9742092, 24170807
- CLB3 (B-type cyclin CLB3): array technology/partial DNA sequence identification by hybridization,chromatin immunoprecipitation assay,northern blot [Yeastract]; PMID 9660952, 20385592, 28327289, 24170807
- CLB2 (B-type cyclin CLB2): northern blot [Yeastract]; PMID 9660952, 24170807
- IME2 (protein kinase IME2): chromatin immunoprecipitation assay,northern blot [Yeastract]; PMID 28327289, 9742092, 24170807
- SPC42 (Spc42p): chromatin immunoprecipitation assay,northern blot [GTRD,Yeastract]; PMID 9660952, 28327289, 27924024, 24170807
- ORC1 (origin recognition complex subunit 1): chromatin immunoprecipitation assay,western blot [GTRD,Yeastract]; PMID 27362276, 28327289, 27924024, 24170807
- SMA2 (Sma2p): chromatin immunoprecipitation assay,western blot [GTRD,Yeastract]; PMID 27362276, 28327289, 27924024, 24170807
- SMK1 (mitogen-activated protein kinase SMK1): chromatin immunoprecipitation assay,northern blot,tag visualisation by enzyme assay [Yeastract]; PMID 28327289, 9660952, 12832469, 24170807, 19528232, 9742092
- NDJ1 (Ndj1p): array technology/partial DNA sequence identification by hybridization,western blot [Yeastract]; PMID 25897084, 20385592, 24170807
- DIT1 (Dit1p): array technology/partial DNA sequence identification by hybridization,chromatin immunoprecipitation assay,northern blot [Yeastract]; PMID 9660952, 20385592, 28327289, 24170807
- REC8 (Rec8p): western blot [Yeastract]; PMID 24170807, 28249986
- SPS1 (putative serine/threonine protein kinase SPS1): chromatin immunoprecipitation assay,northern blot [GTRD,Yeastract]; PMID 28327289, 9660952, 27924024, 24170807, 9742092
- SPS100 (Sps100p): northern blot [Yeastract]; PMID 9742092, 24170807
